Organism: Homo sapiens
Source: miEAA, GO Annotations indirect mature

microRNAs (69):
- hsa-miR-16-5p
- hsa-miR-20b-5p
- hsa-miR-4757-5p
- hsa-miR-335-3p
- hsa-miR-130b-3p
- hsa-miR-6781-3p
- hsa-miR-6754-5p
- hsa-miR-7975
- hsa-miR-5580-3p
- hsa-miR-15b-5p
- hsa-miR-4768-5p
- hsa-miR-211-3p
- hsa-miR-378a-5p
- hsa-miR-3156-3p
- hsa-miR-5571-3p
- hsa-miR-3140-5p
- hsa-miR-3142
- hsa-miR-106b-5p
- hsa-miR-4751
- hsa-miR-765
- hsa-miR-362-5p
- hsa-miR-1245b-5p
- hsa-miR-4756-5p
- hsa-miR-4528
- hsa-miR-6817-3p
- hsa-miR-6833-3p
- hsa-miR-6873-3p
- hsa-miR-7110-3p
- hsa-miR-4441
- hsa-miR-126-5p
- hsa-miR-5011-5p
- hsa-miR-6740-3p
- hsa-miR-93-5p
- hsa-miR-3685
- hsa-miR-4739
- hsa-miR-4270
- hsa-miR-320a-3p
- hsa-miR-182-5p
- hsa-miR-659-5p
- hsa-miR-329-3p
- hsa-miR-181b-5p
- hsa-miR-195-5p
- hsa-miR-7154-3p
- hsa-miR-8485
- hsa-miR-942-5p
- hsa-miR-6744-3p
- hsa-miR-4301
- hsa-miR-4789-5p
- hsa-miR-877-3p
- hsa-miR-384
- hsa-miR-20a-5p
- hsa-miR-500a-5p
- hsa-miR-362-3p
- hsa-miR-603
- hsa-miR-3941
- hsa-miR-605-5p
- hsa-miR-17-5p
- hsa-miR-15a-5p
- hsa-miR-519d-3p
- hsa-miR-1321
- hsa-miR-3667-3p
- hsa-miR-1200
- hsa-miR-197-3p
- hsa-miR-1236-3p
- hsa-miR-6845-3p
- hsa-miR-922
- hsa-miR-2682-3p
- hsa-miR-188-3p
- hsa-miR-7106-5p

microRNA set: negative regulation of interleukin-18-mediated signaling pathway (GO:2000493)
